# RNASET2-deficient cystic leukoencephalopathy

Organism: Rattus norvegicus
Source: Alliance of Genome Resources disease annotations
Evidence codes: IEA electronic annotation

A leukodystrophy that is characterized by non-progressive leukoencephalopathy, bilateral cysts in the anterior part of the temporal lobe, cerebral white matter anomalies and severe psychomotor impairment.

Associated genes (2):
- Rnaset2 (ribonuclease T2): implicated via orthology, IEA based on RNASET2 (Hsa), rnaset2 (Dre)
- Rnaset2-ps1 (ribonuclease T2, pseudogene 1): implicated via orthology, IEA based on RNASET2 (Hsa), rnaset2 (Dre)

Identifier: DOID:0081007
Synonyms: Cystic Leukoencephalopathy; Cystic Leukoencephalopathy without Megalencephaly; infantile-onset RNASET2 deficient cystic leukoencephalopathy; LEUKOENCEPHALOPATHY, CYSTIC, WITHOUT MEGALENCEPHALY; RNASET2-RELATED CONDITION
Parent terms: is a autosomal recessive disease; is a leukodystrophy; is a Leukoencephalopathies; is a Cysts
